PCSK2 (Homo sapiens): relations recorded in curated interaction databases

PCSK2 interacts with BOD1 (IntAct) [PMID 32814053]; DISC1 (IntAct) [PMID 31413325]; IAPP (HPRD) [PMID 3053705]; PMCH (HPRD) [PMID 10037747]; SCG5 (HPRD) [PMID 11439082]; THRA (BIND) [PMID 10965896].